Organism: Homo sapiens
Source: Human Phenotype Ontology gene annotations

Genes with this phenotype in their diseases (5):
- KRT16 (keratin 16): Pachyonychia congenita (ORPHA:2309, frequent)
- POMP (proteasome maturation protein): keratosis linearis-ichthyosis congenita-sclerosing keratoderma syndrome (OMIM:601952)
- KRT6B (keratin 6B): Pachyonychia congenita (ORPHA:2309, frequent)
- KRT6A (keratin 6A): Pachyonychia congenita (ORPHA:2309, frequent)
- KRT17 (keratin 17): Pachyonychia congenita (ORPHA:2309, frequent)

Phenotype: Linear arrays of macular hyperkeratoses in flexural areas
Identifier: HP:0007490
Parent terms: is a Hyperkeratosis
